basal brain tissue herniation
Mus musculus, Mouse Genome Informatics, Mammalian Phenotype annotations of single-gene genotypes

protrusion of the tissue from the base of the brain through rigid dural folds or the skull

Identifier: MP:0013935
Synonyms: herniated basal brain tissue
Parent terms: is a abnormal brain morphology

Genes whose perturbation gives this phenotype (1):
- Psph (phosphoserine phosphatase): Psph<tm1a(EUCOMM)Hmgu>/Psph<tm1a(EUCOMM)Hmgu>
